GO term: type I interferon-mediated signaling pathway
Species: Xenopus tropicalis
Database: Gene Ontology annotations
Description: The series of molecular signals initiated by type I interferon binding to its receptor on the surface of a target cell, and ending with the regulation of a downstream cellular process, e.g. transcription. Type I interferons include the interferon-alpha, beta, delta, episilon, zeta, kappa, tau, and omega gene families.
Identifier: GO:0060337
Synonyms: type I interferon signaling pathway; type I interferon-activated signaling pathway
Parent terms: is a interferon-mediated signaling pathway; part of cellular response to type I interferon
Aspect: biological process
Evidence codes: IBA biological aspect of ancestor; IEA electronic annotation

Genes annotated directly (3):
- stat1 (signal transducer and activator of transcription 1): acts upstream of or within, IEA | involved in, IBA
- stat2 (signal transducer and activator of transcription 2): involved in, IBA
- stat4 (signal transducer and activator of transcription 4): acts upstream of or within, IEA
